Organism: Sus scrofa
Source: Gene Ontology annotations
Aspect: biological process
Evidence codes: IEA electronic annotation; ISS sequence or structural similarity

Genes annotated directly (2):
- BPIFA1 (BPI fold containing family A member 1): involved in, IEA; ISS
- CFTR (CF transmembrane conductance regulator): involved in, IEA; ISS

Genes annotated directly: involved in, IEA (4):
SCNN1G SCNN1A AQP1 SCNN1B

Further genes annotated to more specific terms (4):
AQP2, AVPR2, HAS2, WFS1

GO term: multicellular organismal-level water homeostasis
A chemical homeostatic process involved in the maintenance of a steady state level of water within extracellular body fluids, such as blood, xylem or phloem, of a multicellular organism. This is distinct from maintenance of cellular homeostasis, which occurs within a cell.
Identifier: GO:0050891
Synonyms: multicellular organismal water homeostasis
Parent terms: is a regulation of body fluid levels; is a multicellular organismal-level chemical homeostasis
Child terms with annotated genes: renal water homeostasis (5)
